Organism: Mus musculus
Source: Gene Ontology annotations
Aspect: biological process
Evidence codes: IEA electronic annotation; ISO sequence orthology; ISS sequence or structural similarity

Genes annotated directly (5):
- Cct2 (chaperonin containing TCP1 subunit 2): acts upstream of positive effect, ISO
- Cct4 (chaperonin containing TCP1 subunit 4): acts upstream of positive effect, ISO
- Dkc1 (dyskeratosis congenita 1, dyskerin): acts upstream of or within, ISO
- Tcp1 (t-complex protein 1): acts upstream of positive effect, ISO
- Wrap53 (WD repeat containing, antisense to Trp53): involved in, ISS; IEA; ISO

GO term: scaRNA localization to Cajal body
A process in which a small Cajal body-specific RNA is transported to, or maintained in, a Cajal body.
Identifier: GO:0090666
Parent terms: is a RNA localization to Cajal body
